WP_FACT_COMPLEX_AND_DNA_DOUBLE_STRAND_BREAK_REPAIR
Homo sapiens, MSigDB 2026.2.Hs, WikiPathways

FACT complex and DNA double strand break repair

Exact source: WP5564

Members (31):
H4C14 H4C2 H1-1 ATM NAP1L1 H4C8 RAD51 RNF8 TP53BP1 XRCC6 H4C6 H4C16 NASP H4C3 SETD2 H4C4 H4C11 SUPT16H H4C9 H4C5 NBN H4C12 SSRP1 RAD54L XRCC5
RNF168 H4C1 H4C13 PRKDC H4C15 MDC1
